Organism: Homo sapiens
Source: MSigDB 2026.2.Hs, positional gene sets

Members (44):
- NFATC1 (nuclear factor of activated T cells 1)
- ADNP2 (ADNP homeobox 2)
- PARD6G-AS1 (PARD6G antisense RNA 1)
- ENSG00000287281
- LINC01927 (long independently transcribed non-coding RNA 1927)
- ENSG00000263547
- PARD6G (par-6 family cell polarity regulator gamma)
- SLC25A6P4 (solute carrier family 25 member 6 pseudogene 4)
- ZNF236 (zinc finger protein 236)
- RNU6-346P (RNA, U6 small nuclear 346, pseudogene)
- ARL2BPP1 (ARF like GTPase 2 binding protein pseudogene 1)
- ZNF236-DT (ZNF236 divergent transcript)
- RBFADN (RBFA downstream neighbor)
- TXNL4A (thioredoxin like 4A)
- RNU6-655P (RNA, U6 small nuclear 655, pseudogene)
- ZNF516-DT (ZNF516 divergent transcript)
- ZNF516 (zinc finger protein 516)
- RPL26P35 (ribosomal protein L26 pseudogene 35)
- MBP-AS1 (MBP antisense RNA 1)
- LINC01029 (long independently transcribed non-coding RNA 1029)
- LINC00908 (long independently transcribed non-coding RNA 908)
- LINC01898 (long independently transcribed non-coding RNA 1898)
- GALR1 (galanin receptor 1)
- MBP (myelin basic protein)
- RNA5SP461 (RNA, 5S ribosomal pseudogene 461)
- BDP1P (B double prime 1 pseudogene)
- LINC01893 (long independently transcribed non-coding RNA 1893)
- CTDP1 (CTD phosphatase 1)
- ENSG00000304954
- ENSG00000267015
- ATP9B (ATPase phospholipid transporting 9B)
- ENSG00000266014
- SLC66A2 (solute carrier family 66 member 2)
- ZNF516-AS1 (ZNF516 antisense RNA 1)
- CTDP1-DT (CTDP1 divergent transcript)
- SMIM21 (small integral membrane protein 21)
- XPOTP3 (XPOT pseudogene 3)
- LINC03101 (long independently transcribed non-coding RNA 3101)
- LINC01896 (long independently transcribed non-coding RNA 1896)
- CCND3P2 (cyclin D3 pseudogene 2)
- SALL3 (spalt like transcription factor 3)
- HSBP1L1 (heat shock factor binding protein 1 like 1)
- KCNG2 (potassium voltage-gated channel modifier subfamily G member 2)
- RBFA (ribosome binding factor A)

Set: chr18q23
Ensembl 116 genes in cytogenetic band chr18q23
Exact source: Ensembl 116 human gene annotation on the GRCh38.p14 reference chromosomes only.
